ZNF479 human tf ARCHS4 coexpression
Homo sapiens, Enrichr library ARCHS4 TFs Coexp

Set type: genes whose expression correlates most with the named gene across public RNA-seq samples
Resource: http://amp.pharm.mssm.edu/archs4

Genes (299):
GSX2, KATNBL1P6, PRSS58, OR11K1P, KHDC1L, CEP295, ZNF705G, RPS3AP32, GGN, KATNBL1, RPL17P43, DRICH1, OLFM5P, MAJIN, SSX2, SHLD2, PIWIL1, RP11-160C18.2, LINC01347, FRMD4A, RP11-384K6.6, DUXA, GARIN1B, PDIK1L, MLNR,
PCDHB8, AC118758.1, CHRNA7, VDAC1P4, ARL4D, GATA6, GMCL1, GTF2IP12, SPANXD, ERICH2, KCNMB3P1, RP11-114H24.2, ZSCAN4, SMAD5, GARIN3, SSX2B, TRIM42, NPIPB6, RP11-1137G4.4, MAEL, SPZ1, RP11-91K8.4, PRAMEF19, SIAH1, CAPZA3,
IL17B, PRAMEF9, PRAMEF11, ARGFX, TRIM60, LOXHD1, KLF17, CLHC1, RP11-98J23.1, HNRNPA1P66, LEUTX, FKBP6, CTB-134H23.2, RP11-432M8.17, C2orf78, LYPD4, DPPA3, TEX19, RP11-561N12.2, RFPL4A, CCNE1, TRIM53AP, GOLGA6D, PRAMEF1, PRAMEF27,
LUZP4, RP11-296E7.1, DCAF4L2, ATG3, PRAMEF6, TBATA, RRN3, RP11-483E23.2, ZNF735, OXCT2P1, DNAJC15, TPRX1, CBY2, RP11-360D2.1, ZNF394, RP11-257K9.8, POLR1G, RP11-126O22.1, HNRNPCL3, HSFY2, FAM151A, SPESP1, CCDC188, ATP1B3P1, GARIN2,
MATR3, AC078899.3, CASP1P2, SPATA31C1, SPMIP9, ADAD1, CCDC196, HLA-F, RP13-254B10.1, RP11-341D18.2, MTCO1P42, AC017081.1, RP11-677M14.6, SMIM45, CHRFAM7A, LRTM3, TPTE, RP11-575G13.2, PRAMEF4, ZNF723, TAFA3, DIS3L, RFPL4B, HDGFL1, RIOK1,
RP11-554D14.4, SPANXN2, TPRX2, C10orf120, AC073476.1, MAMDC2, RP11-566K19.5, RBMXL2, IQCF4P, TBC1D26, MANSC4, PTGR3, AC136612.1, PRAMEF22, OR7E101P, CD1C, FAM186A, KHDC1P1, BIK, RP11-104H15.12, TRIM75, PRAMEF8, ZNF581, ZNF280A, PDCL3,
C1DP2, RBM46, CTC-493P15.2, AL121578.7, RP11-1217F2.22, IGLL3P, H1-7, SSX4, PRSS37, TSKS, RP11-402P6.15, LINC00265-2P, ZNF679, TEX13D, DCAF13P2, DCAF4L1, ZSCAN5B, BPIFA3, PPP1R2C, RP11-294C11.11, TBC1D3B, DDX4, TUBB3P1, BECN2, RP11-1084J3.3,
PRAMEF12, RP11-1379J22.7, BMAL1, CTD-2560C21.1, NOC2LP2, PRAMEF5, VN2R19P, AC022153.1, RP11-555H23.1, FBXO39, C20orf173, HNRNPCL4, DPRX, SUMO1P1, SPATA31F1, AC133551.1, TBC1D3P1, AC017081.3, CPAP, CPEB1, TBC1D3I, ADAM6, FAM90A1, PRAMEF18, SPAG4,
HNRNPA1P18, H1-9P, AC006538.4, RP11-24M17.5, DMRTB1, DAZL, SNAI1, RP11-265D19.6, ZIM3, FOXR1, CTB-25J19.1, FER1L6, YRDC, RP4-758J24.4, CCDC178, RSPH10B, RNF133, PRAMEF25, RHOXF2B, RP11-266L9.3, LRRC37A11P, PRAMEF20, KHDC3L, BTN1A1, GTF2IP20,
AC130709.1, RNF17, RBMY1A1, VN1R87P, TMEM108, TMEM65, CST13P, GARIN6, GOLGA6L7, FAM162B, SSX4B, FCF1P1, AKNAD1, SLC6A5, PRAMEF17, AC087650.1, TP53TG3D, LELP1, TMCO5B, NAA11, TMEM185A, PRAMEF14, ZNF534, SRRM5, DUXB,
BRDT, GIP, MROH5, SOX30, SPATA31C2, MKRN4P, TBC1D3G, PRAMEF26, MBD3L3, ALG1L15P, CFAP97, RPL39P34, AC026248.1, AC109829.1, RP11-798K23.3, VIPAS39, SPATA31A5, OR4A49P, ANKRD30BP3, CABS1, HNRNPCL2, RP11-526D8.7, RGPD3, MBTD1, CCL3P1,
TBC1D28, B3GALT1, CALR3, DUSP21, C21orf140, PRAMEF15, CTC-273B12.7, AURKC, RP11-20I20.1, RP11-291L22.9, TBC1D3, RP5-928E24.4, HNRNPCL1, AC002310.13, SPATA31A1, ST13P2, SOX15, DPPA3P2, SNAI1P1, MBD3L2, TAS1R1, MFSD2A, ZNF721, NANOGNB
